Organism: Homo sapiens
Source: Harmonizome dataset HMDB Metabolites of Enzymes
Set type: metabolite
Association: protein-metabolite associations by manual literature curation
Measurement: association by literature curation

Genes (108):
- UNC13B (unc-13 homolog B)
- PRKCI (protein kinase C iota)
- PNLIP (pancreatic lipase)
- PRKCA (protein kinase C alpha)
- CIT (citron rho-interacting serine/threonine kinase)
- PLPP1 (phospholipid phosphatase 1)
- SGMS2 (sphingomyelin synthase 2)
- PLCH1 (phospholipase C eta 1)
- GAL3ST1 (galactose-3-O-sulfotransferase 1)
- PRKCQ (protein kinase C theta)
- STAC3 (SH3 and cysteine rich domain 3)
- RASSF1 (Ras association domain family member 1)
- AWAT1 (acyl-CoA wax alcohol acyltransferase 1)
- RAPGEF2 (Rap guanine nucleotide exchange factor 2)
- PCYT1A (phosphate cytidylyltransferase 1A, choline)
- MYO9B (myosin IXB)
- CEL (carboxyl ester lipase)
- PRKCG (protein kinase C gamma)
- LPL (lipoprotein lipase)
- PNLIPRP3 (pancreatic lipase related protein 3)
- PRKCB (protein kinase C beta)
- LIPG (lipase G, endothelial type)
- LIPC (lipase C, hepatic type)
- MOGAT1 (monoacylglycerol O-acyltransferase 1)
- AKAP13 (A-kinase anchoring protein 13)
- TNS2 (tensin 2)
- CDS2 (CDP-diacylglycerol synthase 2)
- PLCD3 (phospholipase C delta 3)
- PLCZ1 (phospholipase C zeta 1)
- PLCB1 (phospholipase C beta 1)
- ARHGAP45 (Rho GTPase activating protein 45)
- PLCH2 (phospholipase C eta 2)
- DEF8 (differentially expressed in FDCP 8 homolog)
- PRKCD (protein kinase C delta)
- TRPC6 (transient receptor potential cation channel subfamily C member 6)
- LIPE (lipase E, hormone sensitive type)
- PRKCZ (protein kinase C zeta)
- PLCD1 (phospholipase C delta 1)
- DGKE (diacylglycerol kinase epsilon)
- PRKD1 (protein kinase D1)
- ARAF (A-Raf proto-oncogene, serine/threonine kinase)
- PRKD3 (protein kinase D3)
- CDC42BPG (CDC42 binding protein kinase gamma)
- DGAT2 (diacylglycerol O-acyltransferase 2)
- PLCB2 (phospholipase C beta 2)
- PLEKHM1 (pleckstrin homology and RUN domain containing M1)
- CDS1 (CDP-diacylglycerol synthase 1)
- MOGAT3 (monoacylglycerol O-acyltransferase 3)
- DGKI (diacylglycerol kinase iota)
- KSR1 (kinase suppressor of ras 1)
- SLC27A1 (solute carrier family 27 member 1)
- KSR2 (kinase suppressor of ras 2)
- DGKB (diacylglycerol kinase beta)
- PGS1 (phosphatidylglycerophosphate synthase 1)
- RAF1 (Raf-1 proto-oncogene, serine/threonine kinase)
- GMIP (GEM interacting protein)
- PRKCE (protein kinase C epsilon)
- PLCB3 (phospholipase C beta 3)
- ROCK1 (Rho associated coiled-coil containing protein kinase 1)
- CDIPT (CDP-diacylglycerol--inositol 3-phosphatidyltransferase)
- LIPF (lipase F, gastric type)
- DGKG (diacylglycerol kinase gamma)
- ARHGAP29 (Rho GTPase activating protein 29)
- DAGLA (diacylglycerol lipase alpha)
- UNC13A (unc-13 homolog A)
- UNC13C (unc-13 homolog C)
- PNLIPRP2 (pancreatic lipase related protein 2 (gene/pseudogene))
- PLPP2 (phospholipid phosphatase 2)
- VAV3 (vav guanine nucleotide exchange factor 3)
- ARHGEF28 (Rho guanine nucleotide exchange factor 28)
- RASGRP4 (RAS guanyl releasing protein 4)
- BRAF (B-Raf proto-oncogene, serine/threonine kinase)
- PLEKHM3 (pleckstrin homology domain containing M3)
- AWAT2 (acyl-CoA wax alcohol acyltransferase 2)
- PLCG2 (phospholipase C gamma 2)
- DAGLB (diacylglycerol lipase beta)
- CDC42BPA (CDC42 binding protein kinase alpha)
- RASGRP1 (RAS guanyl releasing protein 1)
- ROCK2 (Rho associated coiled-coil containing protein kinase 2)
- TRPC7 (transient receptor potential cation channel subfamily C member 7)
- AGK (acylglycerol kinase)
- DGAT2L6 (diacylglycerol O-acyltransferase 2 like 6)
- PLCG1 (phospholipase C gamma 1)
- DGAT1 (diacylglycerol O-acyltransferase 1)
- PITPNM1 (phosphatidylinositol transfer protein membrane associated 1)
- SGMS1 (sphingomyelin synthase 1)
- CHPT1 (choline phosphotransferase 1)
- MOGAT2 (monoacylglycerol O-acyltransferase 2)
- PLCD4 (phospholipase C delta 4)
- PNLIPRP1 (pancreatic lipase related protein 1)
- PLCB4 (phospholipase C beta 4)
- VAV2 (vav guanine nucleotide exchange factor 2)
- DGKK (diacylglycerol kinase kappa)
- DGKD (diacylglycerol kinase delta)
- PLCE1 (phospholipase C epsilon 1)
- CDC42BPB (CDC42 binding protein kinase beta)
- PNPLA2 (patatin like domain 2, triacylglycerol lipase)
- PRKCH (protein kinase C eta)
- ARHGEF2 (Rho/Rac guanine nucleotide exchange factor 2)
- PLPP3 (phospholipid phosphatase 3)
- DGKQ (diacylglycerol kinase theta)
- TRPC3 (transient receptor potential cation channel subfamily C member 3)
- RASGRP2 (RAS guanyl releasing protein 2)
- DGKA (diacylglycerol kinase alpha)
- PNPLA3 (patatin like domain 3, 1-acylglycerol-3-phosphate O-acyltransferase)
- PNPLA4 (patatin like domain 4, phospholipase and triacylglycerol lipase)
- PRKD2 (protein kinase D2)
- DGKH (diacylglycerol kinase eta)

Gene list: DG(20:2n6/0:0/22:5n6)
Link: http://www.hmdb.ca/metabolites/HMDB56314
